GO term: microtubule anchoring at centrosome
Species: Drosophila melanogaster
Database: Gene Ontology annotations
Description: Any process in which a microtubule is maintained in a specific location in a cell by attachment to a centrosome.
Identifier: GO:0034454
Parent terms: is a microtubule anchoring at microtubule organizing center
Aspect: biological process
Evidence codes: IMP mutant phenotype

Genes annotated directly (4):
- lds (lodestar): involved in, IMP PMID:19047413
- ctp (cut up): involved in, IMP PMID:21920316
- ana2 (anastral spindle 2): involved in, IMP PMID:21920316
- mud (mushroom body defect): involved in, IMP PMID:21920316
